mitotic nuclear division
Danio rerio, ZFIN single-gene phenotypes, by affected structure or process

A mitotic cell cycle process comprising the steps by which the nucleus of a eukaryotic cell divides; the process involves condensation of chromosomal DNA into a highly compacted form. Canonically, mitosis produces two daughter nuclei whose chromosome complement is identical to that of the mother cell.

Identifier: GO:0140014
Synonyms: mitosis
Parent terms: is a nuclear division; is a mitotic cell cycle process
Child terms with annotated genes: mitotic sister chromatid segregation (9); mitotic centrosome separation (2); exit from mitosis (6); mitotic nuclear membrane organization (1)
Aspect: biological process

Genes whose perturbation gives this phenotype (1):
- gcna (germ cell nuclear acidic peptidase): (asynchronous) gcna<zf3309/zf3309> (AB) ZDB-PUB-191217-6; (asynchronous) gcna<zf3310/zf3310> (AB) ZDB-PUB-191217-6

Further genes annotated to more specific terms (17):
dync1li2, rb1, llgl1, bmb, cenpt, plk1, ewsr1a, pdcd2, birc5b, stil, wdr36, pals1a, ncapg, cetn4, cdh2, aurka, cfy
